Organism: Drosophila melanogaster
Source: FlyEnrichr library GO Biological Process GeneRIF Predicted zscore
Set type: genes predicted for the term from their co-expression with genes already linked to it

Genes (25):
Hr96, hang, hop, slpr, sl, Gyc76C, Ptp69D, H, msl-1, dia, Nup153, Polr2A, Abp1, Galphaf, chif, dx, dom, Girdin, Pak3, Kdm5, pes, Top1, ck, CG42637, Pld

Set: positive regulation of defense response to bacterium (GO:1900426)
